Organism: Macaca mulatta
Source: Gene Ontology annotations
Aspect: biological process
Evidence codes: IEA electronic annotation

Genes annotated directly (1):
- BMPR2 (bone morphogenetic protein receptor type 2): involved in, IEA

Further genes annotated to more specific terms (33):
ADAMTS19 ADAMTS5 BMP4 DLL4 EFNA1 ELN EMILIN1 GATA3 GATA4 GATA5 GJA5 HEY2 HEYL JAG1 NOTCH1 NOTCH2 RB1 RBPJ RHOA SLIT2 SLIT3 SMAD2 SMAD6 SNAI1 SNAI2
SOX9 STRA6 TBX20 TGFB1 TGFB2 TGFBR2 TIE1 TNFRSF1A

GO term: semi-lunar valve development
The process whose specific outcome is the progression of a semi-lunar valve over time, from its formation to the mature structure.
Identifier: GO:1905314
Synonyms: semilunar valve development; semilunar valves development
Parent terms: is a heart valve development
Child terms with annotated genes: aortic valve development (28); pulmonary valve development (18)
